Organism: Rattus norvegicus
Source: Alliance of Genome Resources disease annotations
Evidence codes: IEA electronic annotation

Associated genes (3):
- Pcca (propionyl-CoA carboxylase subunit alpha): implicated via orthology, IEA based on PCCA (Hsa), Pcca (Mmu), pcca-1 (Cel)
- B3gat2 (beta-1,3-glucuronyltransferase 2): implicated via orthology, IEA based on glct-3 (Cel)
- Pccb (propionyl-CoA carboxylase subunit beta): implicated via orthology, IEA based on PCCB (Hsa)

Disease: propionic acidemia
An organic acidemia that involes a nonfunctional propionyl CoA carboxylase affecting conversion of amino acids and fats into sugar for energy.
Identifier: DOID:14701
Synonyms: hyperglycinemia with ketoacidosis and leukopenia; ketotic glycinemia; ketotic glycinemias; ketotic hyperglycinemia; ketotic hyperglycinemias; ketotic II glycinemia
Parent terms: is a organic acidemia; is a amino acid metabolic disorder
